oxaloacetate tautomerase activity
Xenopus laevis, Gene Ontology annotations

Catalysis of the reaction: oxaloacetate = enol-oxaloacetate.

Identifier: GO:0050163
Parent terms: is a intramolecular oxidoreductase activity, interconverting keto- and enol-groups
Aspect: molecular function
Evidence codes: IEA electronic annotation; ISS sequence or structural similarity

Genes annotated directly (2):
- fahd1.L (fumarylacetoacetate hydrolase domain containing 1 L homeolog): enables, IEA
- fahd2a.L (fumarylacetoacetate hydrolase domain containing 2A L homeolog): enables, IEA; ISS
